Organism: Homo sapiens
Source: Harmonizome dataset GeneRIF Biological Term Annotations
Set type: biological term
Association: gene-biological term associations from literature-supported statements describing functions of genes
Measurement: association by literature curation

Genes (29):
LY96, TLR4, IL6, ITGA9, SPP1, ACTB, C3, PPARG, STAT6, PIGR, MIF, HNF1A, CSTB, SERPINA1, RELB, TOP1, FCAR, ITGB1, TNF, PRKCA, SUMO1, SERPINA3, CSNK2A1, LTA, BMP7,
CTAG1B, TLR2, VTA1, DIXDC1

Set: polymeric
